g1-phase
Homo sapiens, Harmonizome dataset Phosphosite Textmining Biological Term Annotations

The cell cycle 'gap' phase which is the interval between the completion of DNA segregation (usually by mitosis or meiosis) and the beginning of DNA synthesis. (Gene Ontology, GO_0051318)

Set type: biological term
Association: protein-biological term associations by occurrence of biological term in abstracts of publications describing phosphosite on protein
Measurement: association by text-mining

Genes (116):
- AKT1 (AKT serine/threonine kinase 1)
- RUNX2 (RUNX family transcription factor 2)
- STIP1 (stress induced phosphoprotein 1)
- CTNNB1 (catenin beta 1)
- FOS (Fos proto-oncogene, AP-1 transcription factor subunit)
- SKP2 (S-phase kinase associated protein 2)
- BCL2 (BCL2 apoptosis regulator)
- FOXO3 (forkhead box O3)
- RBL2 (RB transcriptional corepressor like 2)
- IKZF1 (IKAROS family zinc finger 1)
- NR3C1 (nuclear receptor subfamily 3 group C member 1)
- PRKCD (protein kinase C delta)
- KIF23 (kinesin family member 23)
- GJA1 (gap junction protein alpha 1)
- MDM4 (MDM4 regulator of p53)
- PTEN (phosphatase and tensin homolog)
- IL16 (interleukin 16)
- PPP1R2 (protein phosphatase 1 regulatory inhibitor subunit 2)
- CFL1 (cofilin 1)
- TP53 (tumor protein p53)
- RNF7 (ring finger protein 7)
- RPS6KB1 (ribosomal protein S6 kinase B1)
- EIF4EBP1 (eukaryotic translation initiation factor 4E binding protein 1)
- AKAP12 (A-kinase anchoring protein 12)
- RAD17 (RAD17 checkpoint clamp loader component)
- FOXO4 (forkhead box O4)
- AURKB (aurora kinase B)
- H3C1 (H3 clustered histone 1)
- TP73 (tumor protein p73)
- FANCD2 (FA complementation group D2)
- KAT7 (lysine acetyltransferase 7)
- PRKCZ (protein kinase C zeta)
- CDK4 (cyclin dependent kinase 4)
- CDK2 (cyclin dependent kinase 2)
- MTOR (mechanistic target of rapamycin kinase)
- PRKCA (protein kinase C alpha)
- PRKCI (protein kinase C iota)
- CCNE2 (cyclin E2)
- MAPK14 (mitogen-activated protein kinase 14)
- CDKN1B (cyclin dependent kinase inhibitor 1B)
- AKAP1 (A-kinase anchoring protein 1)
- NPAT (nuclear protein, coactivator of histone transcription)
- CDK1 (cyclin dependent kinase 1)
- E2F5 (E2F transcription factor 5)
- PTK2 (protein tyrosine kinase 2)
- MAPK1 (mitogen-activated protein kinase 1)
- HBP1 (HMG-box transcription factor 1)
- LATS2 (large tumor suppressor kinase 2)
- CCND2 (cyclin D2)
- RPTOR (regulatory associated protein of MTOR complex 1)
- RBL1 (RB transcriptional corepressor like 1)
- PTPN11 (protein tyrosine phosphatase non-receptor type 11)
- CHEK2 (checkpoint kinase 2)
- PRKCB (protein kinase C beta)
- NUP210 (nucleoporin 210)
- RPS6KA1 (ribosomal protein S6 kinase A1)
- JUN (Jun proto-oncogene, AP-1 transcription factor subunit)
- FOXO1 (forkhead box O1)
- STAT1 (signal transducer and activator of transcription 1)
- MYOD1 (myogenic differentiation 1)
- MYBL2 (MYB proto-oncogene like 2)
- TOB1 (transducer of ERBB2, 1)
- FEN1 (flap structure-specific endonuclease 1)
- ATF2 (activating transcription factor 2)
- FBXO4 (F-box protein 4)
- CDK6 (cyclin dependent kinase 6)
- LIMK1 (LIM domain kinase 1)
- CDKN1A (cyclin dependent kinase inhibitor 1A)
- PXN (paxillin)
- PIK3R1 (phosphoinositide-3-kinase regulatory subunit 1)
- CDK2AP1 (cyclin dependent kinase 2 associated protein 1)
- H2AX (H2A.X variant histone)
- CCNE1 (cyclin E1)
- LIG1 (DNA ligase 1)
- RPS6 (ribosomal protein S6)
- HELB (DNA helicase B)
- PLK2 (polo like kinase 2)
- BCL2L1 (BCL2 like 1)
- GSK3A (glycogen synthase kinase 3 alpha)
- PPP2CA (protein phosphatase 2 catalytic subunit alpha)
- ANKRD17 (ankyrin repeat domain 17)
- MAPK3 (mitogen-activated protein kinase 3)
- LMNB2 (lamin B2)
- JUNB (JunB proto-oncogene, AP-1 transcription factor subunit)
- RPS6KA5 (ribosomal protein S6 kinase A5)
- CHUK (component of inhibitor of nuclear factor kappa B kinase complex)
- MAPK8 (mitogen-activated protein kinase 8)
- CDC6 (cell division cycle 6)
- SREBF1 (sterol regulatory element binding transcription factor 1)
- IRS1 (insulin receptor substrate 1)
- BRCA1 (BRCA1 DNA repair associated)
- USF1 (upstream transcription factor 1)
- BAD (BCL2 associated agonist of cell death)
- GSK3B (glycogen synthase kinase 3 beta)
- CCND1 (cyclin D1)
- UBTF (upstream binding transcription factor)
- ELAVL1 (ELAV like RNA binding protein 1)
- CHEK1 (checkpoint kinase 1)
- TFCP2 (transcription factor CP2)
- SLBP (stem-loop histone mRNA binding protein)
- RASSF1 (Ras association domain family member 1)
- CDC20 (cell division cycle 20)
- PRKCQ (protein kinase C theta)
- NBN (nibrin)
- RAG2 (recombination activating 2)
- PPP1R1C (protein phosphatase 1 regulatory inhibitor subunit 1C)
- FBXO31 (F-box protein 31)
- LIMK2 (LIM domain kinase 2)
- RB1 (RB transcriptional corepressor 1)
- TSC2 (TSC complex subunit 2)
- ARID4A (AT-rich interaction domain 4A)
- PKMYT1 (protein kinase, membrane associated tyrosine/threonine 1)
- ATM (ATM serine/threonine kinase)
- MAP3K5 (mitogen-activated protein kinase kinase kinase 5)
- IL4R (interleukin 4 receptor)
- SMAD3 (SMAD family member 3)
